ZXDA (zinc finger X-linked duplicated A)
Homo sapiens, ChEA3 tissue library, upper GI

Content: genes co-expressed with the factor in samples of this tissue

Co-expressed genes (300):
NLRP14, HNRNPCL1, OTP, ANKRD34C, CRISP1, RP11-252O18.3, RPS17P14, LRTM2, RP11-407N8.4, AC000081.2, FDPSP3, RP11-35D5.4, RP11-298A10.1, ANKRD30BP1, RP11-83M16.4, NIFKP7, RP3-466I7.1, SLC8A2, ACTBP11, SLC5A4P1, SHISAL2B, RP11-709P2.1, RP11-397E7.1, KBTBD4, MFSD6,
NXF3, HNRNPLP2, RPS4XP18, RP11-665C16.9, DHX30, FASTKD5, HPS6, GJD3, NR2C2, KCNH3, RPS13P2, HMGN2P3, DCLRE1A, IPO7, ABHD6, TP73, CR848007.5, GUCA1B, CR769776.3, LGMNP1, ANKS6, NRGN, RP11-101E3.5, P2RY12, ZFYVE9,
IL6R, CR2, GAPDHP63, MPRIPP1, CYP2D8P, ACTN4P1, RP4-682C21.2, RP11-173E2.1, RAP2CP1, FSHR, ZPBP, NET1, SPATA31F1, RP11-805F19.4, LCA5L, RHOQP3, OR13D1, NUS1P3, AC104131.1, ZIC2, USP24, FAM181A, PCDHGA7, ZFAND4, ZNF768,
ACTG1P21, RP11-355K23B.1, NUDT4B, NUDT4P2, SLC25A28, SERPINA5, KCNAB2, ENOX2, AMBRA1, EIF4G2, RP11-295K3.1, PHC1P1, ACAD9, EEF1A1P38, VIT, AP000563.2, FAM120A2P, BLTP2, TPRN, RP11-295B17.6, RCC2P4, MTCYBP14, RP11-562I5.1, LHX6, RAPGEF5,
DOCK6, NACC2, MRM1, RP11-290L1.4, TRRAP, HIRA, FHL5, HTATIP2, CDC42BPB, ZNF887P, TTC7A, DCLRE1B, CTD-2545G14.7, AL596220.1, HAUS6P1, FOXO3B, EIF4EBP2, TRIM39, RORB, INCENP, SCYL2, TSPAN11, ZBTB4, LAMC1, MTND2P11,
RP11-504P24.5, LLPAC-136A2.1, TMEM63C, VANGL1, CHD8, RP11-395M19.1, IGF2R, AC255361.1, RP11-62J1.3, GPR75, SERPINA12, ATP2A2, SNX19, KCNMB3P1, PTPN11, IQGAP1, CD5, FPR3, LRRFIP1P1, TEAD4, PANX1, CTD-2267D19.4, F8A2, ARHGEF34P, RNF40,
PRPF8, TRIM47, HMGN4, SLC36A1, OR7E59P, HMGB1P4, NCKAP1, PHKB, GGT1, RP11-651P23.4, PLEKHB1, HTT, EIF3B, PPP6R1, RAI1, SCRN1, ANO2, CRIM1, PIPOX, AP1B1, PTPRS, FOXN1, RP11-343C2.11, RP11-128B16.5, CNOT1,
TRAK2, ARFGEF2, MYBL1, RANGAP1, ILRUN, SACS, MORF4L1P1, LRRC41, ACSL1, KCNJ5-AS1, GOT2P2, MTND4LP30, BLTP3B, CCL19, WDFY3, BIVM-ERCC5, NDUFB1P2, EEF1A1P13, ENPEP, EEF1A1P19, HUWE1, UBR5, SYNE3, HNRNPA1P12, MYOM1,
TJP1, GOLGA2P11, EXTL3, MPP2, CARD11, DYNC1H1, DPP7, ZSCAN29, CSDE1, UBQLN1, CLSTN1, TCAIM, UCHL5, RHBDL3, UBR4, AC000089.3, TRAF2, CH17-12M21.1, STIMATE, AP2B1, UBE4B, ZNF394, AP1G1, AURKB, PYGB,
TGFBR2, ABCC11, ENO1P4, HNRNPUL1, RAPGEF1, RPL12P25, TET3, ACTN1, NOD1, DVL1, RRAGD, KCNMA1, ITGB1, IGSF9B, SEC16A, GLUD1, NSD1, FLNA, HMGB1P11, WNK1, CCN5, ZNF783, EEF1A1P10, HSPA8P5, MTCO1P12,
MSRB3, MALRD1, LLGL1, SH3BP5L, CDV3, TESK1, MYO1E, LAMA5, ATP5MF-PTCD1, DSTN, CHMP4B, AKAP3, PPP1R15B, MID1IP1, KREMEN2, TP53TG5, SWAP70, VAPB, CDS1, TCOF1, KIF1B, COL8A2, PTGES2, CNOT11, EIF4H,
RPL5P10, RP11-603J24.7, TSSK5P, CEP170B, CYP3A51P, RP11-61N20.3, CTNNB1, ADO, WASHC5, ILF2P1, AC006449.1, AC006449.2, USP9X, UHMK1, RP11-480I12.2, HIPK3, LRRC37A17P, ARHGEF39, PPP1R16B, SIGLEC15, AAR2, FABP6, SF3B3, DMXL1, GARS1
